cinnamic aldehyde
Homo sapiens, Harmonizome dataset CTD Gene-Chemical Interactions

Link: http://ctdbase.org/detail.go?type=chem&acc=C012843
Set type: chemical
Association: gene-chemical associations by manual literature curation
Measurement: association by literature curation

Genes (66):
- CDKN1A (cyclin dependent kinase inhibitor 1A)
- NFKB1 (nuclear factor kappa B subunit 1)
- NFE2L2 (NFE2 like bZIP transcription factor 2)
- F2RL1 (F2R like trypsin receptor 1)
- TXNRD1 (thioredoxin reductase 1)
- GLRX (glutaredoxin)
- BID (BH3 interacting domain death agonist)
- CDC25B (cell division cycle 25B)
- RBP4 (retinol binding protein 4)
- IL1B (interleukin 1 beta)
- IFNG (interferon gamma)
- BAX (BCL2 associated X, apoptosis regulator)
- BIRC3 (baculoviral IAP repeat containing 3)
- TRPA1 (transient receptor potential cation channel subfamily A member 1)
- GCLC (glutamate-cysteine ligase catalytic subunit)
- FN1 (fibronectin 1)
- CAT (catalase)
- MAPK3 (mitogen-activated protein kinase 3)
- CD86 (CD86 molecule)
- HMOX1 (heme oxygenase 1)
- DIABLO (diablo IAP-binding mitochondrial protein)
- CYCS (cytochrome c, somatic)
- HTRA2 (HtrA serine peptidase 2)
- MCL1 (MCL1 apoptosis regulator, BCL2 family member)
- CD274 (CD274 molecule)
- TNF (tumor necrosis factor)
- SLC2A4 (solute carrier family 2 member 4)
- MPO (myeloperoxidase)
- MYC (MYC proto-oncogene, bHLH transcription factor)
- NQO1 (NAD(P)H quinone dehydrogenase 1)
- PDK1 (pyruvate dehydrogenase kinase 1)
- MAPK1 (mitogen-activated protein kinase 1)
- KEAP1 (kelch like ECH associated protein 1)
- BCL2 (BCL2 apoptosis regulator)
- MAP3K14 (mitogen-activated protein kinase kinase kinase 14)
- CCL5 (C-C motif chemokine ligand 5)
- MAPK14 (mitogen-activated protein kinase 14)
- SLC2A1 (solute carrier family 2 member 1)
- JUN (Jun proto-oncogene, AP-1 transcription factor subunit)
- MAPK8 (mitogen-activated protein kinase 8)
- ACTA2 (actin alpha 2, smooth muscle)
- BIRC2 (baculoviral IAP repeat containing 2)
- XIAP (X-linked inhibitor of apoptosis)
- CHUK (component of inhibitor of nuclear factor kappa B kinase complex)
- RELA (RELA proto-oncogene, NF-kB subunit)
- RAC1 (Rac family small GTPase 1)
- CRKL (CRK like proto-oncogene, adaptor protein)
- MAPK9 (mitogen-activated protein kinase 9)
- FOS (Fos proto-oncogene, AP-1 transcription factor subunit)
- CASP8 (caspase 8)
- IKBKB (inhibitor of nuclear factor kappa B kinase subunit beta)
- NOS2 (nitric oxide synthase 2)
- PARP1 (poly(ADP-ribose) polymerase 1)
- PTGS2 (prostaglandin-endoperoxide synthase 2)
- GSTP1 (glutathione S-transferase pi 1)
- HPRT1 (hypoxanthine phosphoribosyltransferase 1)
- NFKBIA (NFKB inhibitor alpha)
- PTGR1 (prostaglandin reductase 1)
- CXCL8 (C-X-C motif chemokine ligand 8)
- TLR4 (toll like receptor 4)
- CASP3 (caspase 3)
- AKT1 (AKT serine/threonine kinase 1)
- IL6 (interleukin 6)
- TBXA2R (thromboxane A2 receptor)
- ICAM1 (intercellular adhesion molecule 1)
- IRF3 (interferon regulatory factor 3)
